Glaucoma and ocular hypertension
Homo sapiens, DisGeNET, all sources

UMLS: C0851409
Class: Disease or Syndrome

Score below 0.1, mostly text-mined (10):
SLC6A2, AKT1, CDK9, MYOC, PTEN, PTGER2, PTGFR, VEGFA, SPAG11B, SPAG11A
